Disease: intellectual developmental disorder with short stature and behavioral abnormalities
Species: Mus musculus
Database: Alliance of Genome Resources disease annotations
Description: A syndrome characterized by intellectual disability, global developmental delay, short stature, aphasia, and hypotonia that has material basis in homozygous or compound heterozygous mutation in the IQSEC1 gene on chromosome 3p25.2-p25.1.
Identifier: DOID:0111674
Synonyms: IDDSSBA
Parent terms: is a autosomal recessive disease; is a intellectual disability; is a syndrome; is a Dwarfism
Evidence codes: IEA electronic annotation

Associated genes (3):
- Iqsec1 (IQ motif and Sec7 domain 1): implicated via orthology, IEA based on IQSEC1 (Hsa), Iqsec (Dme)
- Iqsec2 (IQ motif and Sec7 domain 2): implicated via orthology, IEA based on Iqsec (Dme)
- Iqsec3 (IQ motif and Sec7 domain 3): implicated via orthology, IEA based on Iqsec (Dme)
